resistance to chemicals: decreased (bathocuproine disulfonic acid)
Saccharomyces cerevisiae S288C, Saccharomyces Genome Database phenotype annotations

Parent terms: is a resistance to chemicals: decreased

Genes whose perturbation gives this phenotype (2):
- CTR1 (high-affinity Cu transporter CTR1): null, classical genetics, increased sensitivity to the copper chelator BPS PMID:33668157
- PIC2 (Cu/Pi carrier): null, classical genetics, nonfermentable carbon source (glycerol) PMID:23846699
